Organism: Xenopus tropicalis
Source: Alliance of Genome Resources disease annotations
Evidence codes: IEA electronic annotation

Associated genes (1):
- tiam1 (T cell lymphoma invasion and metastasis): implicated via orthology, IEA based on TIAM1 (Hsa), sif (Dme)

Disease: neurodevelopmental disorder with language delay and seizures
An autosomal recessive intellectual developmental disorder characterized by early-onset seizures and global developmental delay with intellectual disability and speech delay that has material basis in homozygous or compound heterozygous mutation in the TIAM1 gene on chromosome 21q22.
Identifier: DOID:0070444
Synonyms: NEDLDS; TIAM1-RELATED CONDITION
Parent terms: is a autosomal recessive intellectual developmental disorder; is a epilepsy; is a Language Development Disorders
